# Glycolysis and Gluconeogenesis Mus musculus WP157

Organism: Mus musculus
Source: Enrichr library WikiPathways 2016
Set type: genes taking part in a curated pathway
Resource: http://www.wikipathways.org/index.php/Download_Pathways

Genes (48):
Aldoa, Aldob, Aldoc, Dlat, Eno1, Eno2, Eno3, Fbp1, Fbp2, G6pc1, Gapdh, Gapdhs, Got1, Got2, Gpi1, Hk1, Hk2, Hk3, Ldha, Ldhal6b, Ldhb, Ldhc, Dld, Gck, Mdh1,
Mdh2, Mpc1, Mpc2, pc, Pck1, Pdha1, Pdhb, Pdhx, Pfkl, Pfkm, Pfkp, Pgam1, Pgam2, Pgk1, Pgk2, Pklr, Pkm, Slc2a1, Slc2a2, Slc2a3, Slc2a4, Slc2a5, Tpi1
